Gene set: endometrial stromal tumor
Species: Homo sapiens
Database: Harmonizome dataset DISEASES Text-mining Gene-Disease Association Evidence Scores
Set type: disease
Association: gene-disease associations from automated text-mining of biomedical literature
Measurement: association by text-mining

Genes (159):
JAZF1, SUZ12, NUTM2A, PARVA, YWHAE, MEAF6, NUTM2B, CALD1, PHF1, EZHIP, ZC3H7B, MBTD1, PGR, ESR1, SRMS, MTF2, POLI, SMARCA1, PSG6, SOCS4, PCBP2, SLC7A10, HNRNPDL, ITM2A, HNRNPC,
ASF1A, SRSF3, BCOR, ENOX2, CHAF1A, PMCH, HNRNPA1, CHRM5, CLEC18C, NAV2, SOCS2, CLEC18A, SARNP, SIGLEC10, PSG5, NACC1, HNRNPF, NPW, HNRNPH1, FLI1, WWP2, LSS, CHRM4, GALNT1, IVL,
JPH2, ECEL1, GRB14, U2AF2, CD34, FGA, CTDSP2, ITGB5, CCND1, MB, HNRNPL, AMELY, EFNB3, TP53, RAB23, AMELX, NXN, HCN4, ELOB, PFAS, HDAC7, ELOC, MIB1, TCEA1, EIF4G2,
RBP2, DMRTA1, PLOD2, BPIFA1, KRT8, SMARCB1, TP63, CDKN2A, OSMR, SMARCA4, IFITM1, SMARCA2, TLE1, KIT, SCG2, ATF2, KRT4, CHMP2A, LIMK1, SLC22A8, HRH3, PLAG1, CHST14, CRABP2, EPAS1,
ITGA2, LIFR, BMP2K, NDUFS2, HHAT, HNRNPK, CLEC3B, MYOG, HSPB8, HDAC9, SOCS3, SFRP4, FLNB, MATN3, FXYD1, KCNJ13, ARPP21, ACOT7, RHOB, USF2, UBR5, PTGER4, SACS, COL4A1, CD38,
PPP4C, HBA1, TFRC, SSX1, OXTR, ENO2, PTPRC, GCGR, UNG, HBA2, CALB2, WT1, MGP, LBP, HSPB1, KRT16, PCNA, PTEN, TCF4, EFS, SS18, BMP2, ANO1, ESD, MLANA,
ROCK1P1, WIPF2, RER1, CLEC3A, CLEC2B, CDKN1A, RRM2, TFF1, CCL7
